Organism: Mus musculus
Source: Gene Ontology annotations
Aspect: biological process
Evidence codes: IDA direct assay; IMP mutant phenotype; ISO sequence orthology; ISS sequence or structural similarity

Genes annotated directly (9):
- Casp3 (caspase 3): acts upstream of or within, IMP PMID:12970760
- Cdkn1a (cyclin dependent kinase inhibitor 1A): acts upstream of or within, IDA PMID:12130539
- Cdkn1b (cyclin dependent kinase inhibitor 1B): acts upstream of or within, IDA PMID:12130539 | involved in, ISO
- Cdkn2a (cyclin dependent kinase inhibitor 2A): acts upstream of or within, IDA PMID:12130539; ISO PMID:7739547
- Cdkn2c (cyclin dependent kinase inhibitor 2C): acts upstream of or within, IDA PMID:7739547
- Fbxo7 (F-box protein 7): acts upstream of or within, IMP PMID:21652635
- Inca1 (inhibitor of CDK, cyclin A1 interacting protein 1): acts upstream of or within, IMP (negatively regulates cyclin-dependent protein serine/threonine kinase activity) PMID:21540187; ISO
- Kat2b (K(lysine) acetyltransferase 2B): involved in, IDA PMID:19773423
- Wee2 (WEE1 homolog 2 (S. pombe)): involved in, IMP (has input Cdk1) PMID:21454751

Genes annotated directly: involved in, ISO (4):
- Men1 (multiple endocrine neoplasia 1)
- Cdk5rap2 (CDK5 regulatory subunit associated protein 2)
- Cdk5rap3 (CDK5 regulatory subunit associated protein 3)
- Tfap4 (transcription factor AP4)

Genes annotated directly: involved in, ISS; ISO (4):
Apc Cdk5rap1 Lats1 Lats2

GO term: negative regulation of cyclin-dependent protein serine/threonine kinase activity
Any process that stops, prevents, or reduces the frequency, rate or extent of cyclin-dependent protein serine/threonine kinase activity.
Identifier: GO:0045736
Parent terms: is a regulation of cyclin-dependent protein serine/threonine kinase activity; is a negative regulation of cell cycle; is a negative regulation of protein serine/threonine kinase activity; is a negative regulation of cyclin-dependent protein kinase activity
